Organism: Bos taurus
Source: Gene Ontology annotations
Aspect: cellular component
Evidence codes: IEA electronic annotation; ISS sequence or structural similarity

Genes annotated directly (4):
- BLOC1S6 (biogenesis of lysosomal organelles complex 1 subunit 6): is active in, IEA
- DEFB1 (beta-defensin 1): located in, ISS
- SLC30A3 (solute carrier family 30 member 3): is active in, IEA | located in, IEA
- SNAPIN (SNAP associated protein): is active in, IEA

GO term: microvesicle
An extracellular vesicle released from the plasma membrane and ranging in size from about 100 nm to 1000 nm.
Identifier: GO:1990742
Synonyms: ectosome; extracellular microvesicle
Parent terms: is a extracellular vesicle
